Organism: Danio rerio
Source: Alliance of Genome Resources disease annotations
Evidence codes: IEA electronic annotation

Associated genes (1):
- eprs1 (glutamyl-prolyl-tRNA synthetase 1): implicated via orthology, IEA based on EPRS1 (Hsa)

Disease: hypomyelinating leukodystrophy 15
A hypomyelinating leukodystrophy characterized by onset of motor and cognitive impairment of variable severity in the first or second decade of life that has material basis in homozygous or compound heterozygous mutation in the EPRS1 gene on chromosome 1q41.
Identifier: DOID:0070398
Synonyms: EPRS1-RELATED CONDITION; HLD15
Parent terms: is a autosomal recessive disease; is a hypomyelinating leukodystrophy
